protein localization to T-tubule
Homo sapiens, Gene Ontology annotations

A process in which a protein is transported to, or maintained in, the T-tubule. The T-tubule is an invagination of the plasma membrane of a muscle cell that extends inward from the cell surface around each myofibril.

Identifier: GO:0036371
Synonyms: protein localisation to T-tubule; protein localization to T tubule; protein localization to transverse tubule
Parent terms: is a protein localization to plasma membrane
Aspect: biological process
Evidence codes: ISS sequence or structural similarity

Genes annotated directly (1):
- ANK2 (ankyrin 2): involved in, ISS (has input UniProtKB:P70414; has input UniProtKB:Q6PIE5; has input UniProtKB:Q8VDN2)
